# developmental and epileptic encephalopathy 111

Organism: Mus musculus
Source: Alliance of Genome Resources disease annotations
Evidence codes: IEA electronic annotation

A developmental and epileptic encephalopathy that is characterized by early-onset refractory seizures, global developmental delay, hypotonia, impaired gross motor development, impaired intellectual development, and absent speech and that has material basis in homozygous mutation in the DEPDC5 gene on chromosome 22q12.

Associated genes (1):
- Depdc5 (DEP domain containing 5): implicated via orthology, IEA based on DEPDC5 (Hsa)

Identifier: DOID:0051083
Synonyms: DEE111
Parent terms: is a autosomal recessive disease; is a developmental and epileptic encephalopathy
